cellular response to misfolded protein
Canis lupus familiaris, Gene Ontology annotations

Any process that results in a change in state or activity of a cell (in terms of movement, secretion, enzyme production, gene expression, etc.) as a result of a misfolded protein stimulus.

Identifier: GO:0071218
Parent terms: is a cellular response to topologically incorrect protein; is a response to misfolded protein
Child terms with annotated genes: cytoplasm protein quality control by the ubiquitin-proteasome system (2); nuclear protein quality control by the ubiquitin-proteasome system (2)
Aspect: biological process
Evidence codes: IBA biological aspect of ancestor; IEA electronic annotation

Genes annotated directly (3):
- UFD1 (ubiquitin recognition factor in ER associated degradation 1): involved in, IEA
- CAV1 (caveolin 1): involved in, IEA
- VCP (valosin containing protein): involved in, IEA

Genes annotated directly: involved in, IBA; IEA (4):
- DNAJC18 (DnaJ heat shock protein family (Hsp40) member C18)
- DNAJB12 (DnaJ heat shock protein family (Hsp40) member B12)
- DNAJB14 (DnaJ heat shock protein family (Hsp40) member B14)
- STUB1 (STIP1 homology and U-box containing protein 1)

Further genes annotated to more specific terms (3):
KLHL15, UBR4, UBR5
